# abnormal heart left ventricle morphology

Organism: Mus musculus (genes given as human orthologs)
Source: Harmonizome dataset MPO Gene-Phenotype Associations
Set type: phenotype
Association: gene-phenotype associations from phenotyping studies of knockout mice
Measurement: association by various assays depending on phenotype

any structural anomaly of the left lower chamber of the heart (Mammalian Phenotype Ontology, MP_0003921)

Genes (184):
ABCA1, ACE2, ACKR3, ADAM17, ADAM19, ADAMTS6, ADIPOQ, ADM, ADRA1B, AGTR1, AGTR2, AIFM1, AKAP12, AP2B1, ATP2A2, BAZ1B, CASQ2, CAV1, CAV3, CCL13, CHGA, CKM, CKMT2, CNOT3, COX7A1,
CRK, CSRP3, CTNNA3, CXADR, CXCR4, DAAM1, DCTN5, DES, DNAH11, DNAH5, EFNA1, EFNB2, EGFR, ELN, EPO, F2R, FBN1, FGF16, FGF9, FGFR1, FKBP1A, FKBP1B, FOXC1, FOXH1, FOXJ1,
FOXM1, GAA, GAB1, GATA4, GATA5, GBE1, GJA1, GLA, HAND2, HBEGF, HDAC9, HEXIM1, HEY2, HMGA1, HOXA1, HOXA3, HRAS, HSPB8, HSPG2, IDUA, IER3, IGF2R, IL18, IL6, INS,
INVS, IRX4, ITGB3, JARID2, KCNN4, KL, KLF15, KLF3, LAMA4, LDB3, LEP, LEPR, LMNA, LOX, LRP2, MAP3K1, MAPK7, MB, MEGF8, MGP, MIR208A, MMP2, MT-CO1, MUS81, MYBPC3,
MYH10, MYH11, MYH6, MYL2, MYL7, MYLK3, MYOZ2, NCF1, NCOR1, NDST1, NDUFS6, NEDD4L, NFATC1, NGF, NKX2-5, NOL3, NOS1, NOS3, NPPA, NPR1, NTF3, NTRK3, OPA3, PAX3, PDGFB,
PDGFRB, PDLIM3, PDLIM5, PFKM, PHC1, PKD1, PLA2G4A, PLAT, PLAU, PLCE1, PNPLA2, POLG, PRDM1, PTGER4, PTPN11, RAF1, RB1CC1, RBM20, RNLS, ROBO1, RYR2, SCN5A, SHC1, SLC39A4, SLC4A1,
SLC6A6, SLC8A1, SLCO2A1, SMTN, SOD2, SOS1, SPP1, SSR1, TAB1, TAL1, TBX20, TBX5, TERC, TGFB2, THBS4, TIMP3, TIMP4, TLR2, TNNT2, TRIM54, TRIM63, TRPM2, TTN, TXNIP, VAV2,
VAV3, VCAN, VDR, WRN, XIRP2, YWHAE, YWHAQ, ZFPM2, ZMPSTE24

Link: http://www.informatics.jax.org/searches/Phat.cgi?id=MP:0003921
